# leiomyosarcoma

Organism: Homo sapiens
Source: Alliance of Genome Resources disease annotations
Evidence codes: IAGP association of genotype and phenotype; IEP expression pattern

A smooth muscle cancer that can arise almost anywhere in the body, but is most common in the uterus, abdomen, or pelvis.

Associated genes (7):
- CDKN2A (cyclin dependent kinase inhibitor 2A): marker, IEP PMID:18156978
- FLT1 (fms related receptor tyrosine kinase 1): marker, IEP PMID:15823121
- MED12 (mediator complex subunit 12): implicated, IAGP PMID:26891131
- KIT (KIT proto-oncogene, receptor tyrosine kinase): marker, IEP PMID:17367465
- AMHR2 (anti-Mullerian hormone receptor type 2): marker, IEP PMID:17988723
- TERT (telomerase reverse transcriptase): marker, IEP PMID:10652422
- XRN2 (5'-3' exoribonuclease 2): marker, IEP PMID:24485798

Identifier: DOID:1967
Synonyms: leiomyosarcomas
Parent terms: is a sarcoma; is a smooth muscle cancer
